Gene group: Latent transforming growth factor beta binding proteins (LTBP)
Species: Homo sapiens
Database: HGNC gene groups
Description: References: PMID:11104663.
Identifier: HGNC group 628

Members (4):
- LTBP1 (latent transforming growth factor beta binding protein 1)
- LTBP2 (latent transforming growth factor beta binding protein 2)
- LTBP3 (latent transforming growth factor beta binding protein 3)
- LTBP4 (latent transforming growth factor beta binding protein 4)
